regulation of interleukin-4 production (GO:0032673)
Homo sapiens, miEAA, GO Annotations indirect mature

microRNAs (25):
hsa-miR-22-3p hsa-miR-5006-3p hsa-miR-148a-5p hsa-miR-22-5p hsa-miR-153-5p hsa-miR-502-5p hsa-miR-204-5p hsa-miR-5696 hsa-miR-3978 hsa-miR-5692a hsa-miR-6124 hsa-miR-664b-3p hsa-miR-4755-5p hsa-miR-141-5p hsa-miR-211-5p hsa-miR-623 hsa-miR-579-3p hsa-miR-5584-3p hsa-miR-1250-3p hsa-miR-335-3p hsa-miR-335-5p hsa-miR-6832-3p hsa-miR-627-3p hsa-miR-3148 hsa-miR-6875-3p
